BL8954 (SRPK2)
Homo sapiens, Harmonizome dataset NURSA Protein Complexes

Set type: protein complex
Association: protein-protein complex associations by identification of protein in complex recovered using IP-MS
Measurement: protein complex by immuno-precipitation followed by mass spectrometry

Genes (89):
CPD, RBBP4, POLDIP3, RPL19, EXOSC5, LOC339192, PCBP1, RUVBL2, SPEN, RPL14, ALYREF, DES, TMT1B, HNRNPR, EEF1G, HSPA5, HSP90AB1, YWHAE, RPS4X, TUBA4A, SRPK1, NUCLEOLIN, DDX39A, SIPA1, MAD1L1,
HSPB1, PPP2R3B, RBBP7, CASD1, TUBB2A, EEF1A1, CDK19, KAT8, RPS3, RPL8, HSPA1B, HNRNPH1, HSPA6, RPL18, SMARCE1, RSBN1L, ITGAV, TRAF2, YBX1, TUBA3E, ACTL6A, HSPA8, NDRG1, DDX17, RPLP0,
PUF60, VIM, UBR5, POLR1E, RPL7A, RPL11, RPL4, RFC2, RPL13, PIH1D2, EXOSC10, KIF2A, TARDBP, TFCP2, HNRNPK, EEF1A2, SRPK2, U2AF2, LMNA, THSD1, VASP, ACTG2, TUBB, CAPRIN1, NPM1,
RUVBL1, TUBB6, RPL24, RFC4, DDX5, HSPA2, PCBP2, TUBA1C, RPS3A, NUDC, ACTG1, EIF4A2, G3BP2, TUBB4B
